GO term: ribonuclease MRP complex
Species: Sus scrofa
Database: Gene Ontology annotations
Description: A ribonucleoprotein complex that contains an RNA molecule of the snoRNA family, and cleaves the rRNA precursor as part of rRNA transcript processing. It also has other roles: In S. cerevisiae it is involved in cell cycle-regulated degradation of daughter cell-specific mRNAs, while in mammalian cells it also enters the mitochondria and processes RNAs to create RNA primers for DNA replication.
Identifier: GO:0000172
Synonyms: ribonuclease mitochondrial RNA processing complex; RNase MRP complex
Parent terms: is a sno(s)RNA-containing ribonucleoprotein complex; is a endoribonuclease complex
Aspect: cellular component
Evidence codes: IBA biological aspect of ancestor; IEA electronic annotation

Genes annotated directly (5):
- POP1 (POP1 homolog, ribonuclease P/MRP subunit): part of, IEA; IBA
- POP4 (POP4 homolog, ribonuclease P/MRP subunit): part of, IEA; IBA
- POP5 (POP5 homolog, ribonuclease P/MRP subunit): part of, IBA; IEA
- RPP25 (ribonuclease P and MRP subunit p25): part of, IBA; IEA
- RPP25L (ribonuclease P/MRP subunit p25 like): part of, IBA

Genes annotated directly: part of, IEA (6):
POP7, RMP64, RPP38, C18orf21, RPP30, RNase_MRP

Complexes and other annotated entities (3):
- RNase MRP (ENSSSCG00005046185.1, ENSSSCG00030051318.1, ENSSSCG00060019132.1): part of, IEA
- RNase MRP (ENSSSCG00015010236.1, ENSSSCG00050004170.1): part of, IEA
- RNase MRP (ENSSSCG00025057786.1): part of, IEA
